Set: Abnormality of the iris
Species: Homo sapiens
Database: Enrichr library DisGeNET
Set type: genes associated with a disease
Resource: https://www.disgenet.org

Genes (15):
- TGFB3 (transforming growth factor beta 3)
- MYH11 (myosin heavy chain 11)
- MYLK (myosin light chain kinase)
- TGFBR2 (transforming growth factor beta receptor 2)
- TBR1 (T-box brain transcription factor 1)
- SMAD3 (SMAD family member 3)
- TGFBR1 (transforming growth factor beta receptor 1)
- LOX (lysyl oxidase)
- FBN1 (fibrillin 1)
- PRKG1 (protein kinase cGMP-dependent 1)
- MFAP5 (microfibril associated protein 5)
- ACTA2 (actin alpha 2, smooth muscle)
- FOXE3 (forkhead box E3)
- ELN (elastin)
- TGFB2 (transforming growth factor beta 2)
